Organism: Homo sapiens
Source: Rat Genome Database disease ontology annotations
Evidence codes: IAGP association of genotype and phenotype; IEP expression pattern

Genes annotated directly (5):
- HFE (homeostatic iron regulator): onset, IAGP PMID:16678024 | susceptibility, IAGP PMID:16102632
- LEPR (leptin receptor): IEP PMID:22773832
- ESR2 (estrogen receptor 2): IAGP PMID:16153823; IAGP PMID:18070128
- MIR21 (microRNA 21): IEP PMID:22773832
- MBL2 (mannose binding lectin 2): IEP PMID:19997692

Shown not to apply (1):
- ESR1 (estrogen receptor 1): no association, IAGP PMID:16153823

Disease: Varicose Ulcer
Skin breakdown or ulceration in the drainage area of a VARICOSE VEIN, usually in the leg.
Identifier: DOID:9004272
Synonyms: Stasis Ulcer; Stasis Ulcers; Varicose Ulcers; Venous Hypertension Ulcer; Venous Hypertension Ulcers; Venous Stasis Ulcer
Parent terms: is a varicose veins; is a Leg Ulcer
